# neuroblastoma

Organism: Caenorhabditis elegans
Source: Alliance of Genome Resources disease annotations
Evidence codes: IEA electronic annotation

An autonomic nervous system neoplasm that derives from immature nerve cells.

Associated genes (20):
- C54G4.4 (Sushi, von Willebrand factor type A, EGF and pentraxin domain-containing protein 1): implicated via orthology, IEA based on Cd55 (Rno)
- ceh-17 (Homeobox protein ceh-17): implicated via orthology, IEA based on PHOX2B (Hsa)
- chaf-1 (Chromatin assembly factor 1 subunit A dimerization domain-containing protein): implicated via orthology, IEA based on CHAF1A (Hsa) | marker via orthology, IEA based on CHAF1A (Hsa)
- daf-2 (Insulin-like receptor subunit beta;Protein kinase domain-containing protein;receptor protein-tyrosine kinase): implicated via orthology, IEA based on IGF1R (Hsa)
- dbl-1 (Protein dbl-1): marker via orthology, IEA based on NODAL (Hsa)
- del-1 (Amiloride-sensitive sodium channel subunit alpha;Degenerin del-1): marker via orthology, IEA based on SCNN1A (Hsa)
- del-4 (Amiloride-sensitive sodium channel): marker via orthology, IEA based on SCNN1A (Hsa)
- gldi-7 (Sodium/potassium-transporting ATPase subunit beta-1-interacting protein): marker via orthology, IEA based on NKAIN2 (Hsa)
- let-526 (ARID domain-containing protein): implicated via orthology, IEA based on ARID1A (Hsa), ARID1B (Hsa)
- lgl-1 (Lethal giant larvae homologue 2 domain-containing protein): implicated via orthology, IEA based on l(2)gl (Dme)
- lin-28 (Protein lin-28): implicated via orthology, IEA based on Lin28b (Mmu)
- mec-10 (Degenerin mec-10): marker via orthology, IEA based on SCNN1A (Hsa)
- mec-4 (Degenerin mec-4): marker via orthology, IEA based on SCNN1A (Hsa)
- met-1 (Histone-lysine N-methyltransferase): implicated via orthology, IEA based on NSD1 (Hsa)
- mtp-18 (Mitochondrial fission process protein 1): marker via orthology, IEA based on MTFP1 (Hsa)
- ndk-1 (Nucleoside diphosphate kinase): implicated via orthology, IEA based on NME1 (Hsa)
- scd-2 (ALK tyrosine kinase receptor homolog scd-2): implicated via orthology, IEA based on ALK (Hsa), Alk (Dme), ltk (Dre); IEA based on ALK (Hsa)
- snr-6 (putative small nuclear ribonucleoprotein E): marker via orthology, IEA based on SNRPE (Hsa)
- unc-104 (Kinesin-like protein unc-104): implicated via orthology, IEA based on KIF1B (Hsa)
- unc-8 (Degenerin unc-8): marker via orthology, IEA based on SCNN1A (Hsa)

Further genes annotated to more specific terms (1):
- hif-1 (Hypoxia-inducible factor 1;PAS domain-containing protein)

Identifier: DOID:769
Synonyms: neuroblastomas
Parent terms: is a autonomic nervous system neoplasm; is a Primitive Peripheral Neuroectodermal Tumors; is a Neuroblastic Tumor
Child terms with annotated genes: olfactory neuroblastoma (1)
